sulfuric ester hydrolase activity
Xenopus tropicalis, Gene Ontology annotations

Catalysis of the reaction: RSO-R' + H2O = RSOOH + R'H. This reaction is the hydrolysis of a sulfuric ester bond, an ester formed from sulfuric acid, O=SO(OH)2.

Identifier: GO:0008484
Synonyms: sulfatase activity; sulphuric ester hydrolase activity
Parent terms: is a hydrolase activity, acting on ester bonds
Child terms with annotated genes: arylsulfatase activity (11); cerebroside-sulfatase activity (2); iduronate-2-sulfatase activity (1); N-acetylglucosamine-6-sulfatase activity (3); glucuronate-2-sulfatase activity (1); N-sulfoglucosamine-3-sulfatase activity (1); N-acetylgalactosamine-6-sulfatase activity (1)
Aspect: molecular function
Evidence codes: IBA biological aspect of ancestor; IEA electronic annotation

Genes annotated directly (5):
- arsj (arylsulfatase family member J): enables, IEA; IBA
- arsb (arylsulfatase B): enables, IEA
- arsi (arylsulfatase family member I): enables, IEA; IBA
- sulf2 (sulfatase 2): enables, IEA
- sulf1 (sulfatase 1): enables, IEA

Further genes annotated to more specific terms (11):
- arsg (arylsulfatase G)
- arsa.2 (arylsulfatase A, gene 2)
- sts (steroid sulfatase)
- arsk (arylsulfatase family member K)
- arsh (arylsulfatase family member H)
- galns (galactosamine (N-acetyl)-6-sulfatase)
- arsd (arylsulfatase D)
- LOC105946502 (arylsulfatase D)
- gns (glucosamine (N-acetyl)-6-sulfatase)
- arsa (arylsulfatase A, gene 1)
- ids (iduronate 2-sulfatase)
